# brain morphogenesis

Organism: Sus scrofa
Source: Gene Ontology annotations
Aspect: biological process
Evidence codes: IEA electronic annotation

The process in which the anatomical structures of the brain are generated and organized. The brain is one of the two components of the central nervous system and is the center of thought and emotion. It is responsible for the coordination and control of bodily activities and the interpretation of information from the senses (sight, hearing, smell, etc.).

Genes annotated directly (2):
- VPS51 (VPS51 subunit of GARP complex): involved in, IEA
- PAFAH1B1 (platelet activating factor acetylhydrolase 1b regulatory subunit 1): involved in, IEA

Further genes annotated to more specific terms (1):
SMO

Identifier: GO:0048854
Parent terms: is a animal organ morphogenesis; part of brain development
Child terms with annotated genes: forebrain morphogenesis (1)
